positive regulation of epidermal growth factor receptor signaling pathway (GO:0045742)
Rattus norvegicus, miEAA, GO Annotations indirect mature

microRNAs (7):
rno-miR-132-3p, rno-miR-664-3p, rno-let-7i-5p, rno-miR-125a-5p, rno-miR-21-5p, rno-miR-290, rno-miR-338-3p
